# establishment of planar polarity

Organism: Rattus norvegicus
Source: Gene Ontology annotations
Aspect: biological process
Evidence codes: IBA biological aspect of ancestor; IEA electronic annotation; ISO sequence orthology; ISS sequence or structural similarity

Coordinated organization of groups of cells in the plane of an epithelium, such that they all orient to similar coordinates.

Genes annotated directly (8):
- Celsr1 (cadherin, EGF LAG seven-pass G-type receptor 1): involved in, ISO
- Exoc5 (exocyst complex component 5): acts upstream of or within positive effect, ISO
- Fat4 (FAT atypical cadherin 4): involved in, IEA
- Fuz (fuzzy planar cell polarity protein): involved in, ISS; ISO
- Fzd3 (frizzled class receptor 3): acts upstream of or within, ISO | involved in, IEA
- Fzd6 (frizzled class receptor 6): acts upstream of or within, ISO | involved in, IEA
- Intu (inturned planar cell polarity protein): involved in, IEA
- Vangl2 (VANGL planar cell polarity protein 2): acts upstream of or within, ISO | involved in, IBA; IEA; ISO

Genes annotated directly: acts upstream of or within, ISO (10):
- Alms1 (ALMS1, centrosome and basal body associated protein)
- Cplane1 (ciliogenesis and planar polarity effector complex subunit 1)
- Dlg3 (discs large MAGUK scaffold protein 3)
- Grhl3 (grainyhead-like transcription factor 3)
- Ift20 (intraflagellar transport 20)
- Ptk7 (protein tyrosine kinase 7)
- Rpgrip1l (Rpgrip1-like)
- Tp63 (tumor protein p63)
- Ttc8 (tetratricopeptide repeat domain 8)
- Wnt5a (Wnt family member 5A)

Further genes annotated to more specific terms (9):
- Brsk1 (BR serine/threonine kinase 1)
- Brsk2 (BR serine/threonine kinase 2)
- Wnt9b (Wnt family member 9B)
- Erbb4 (erb-b2 receptor tyrosine kinase 4)
- Cthrc1 (collagen triple helix repeat containing 1)
- Astn2 (astrotactin 2)
- Wdr1 (WD repeat domain 1)
- Foxf2 (forkhead box F2)
- Pafah1b1 (platelet-activating factor acetylhydrolase 1b, regulatory subunit 1)

Identifier: GO:0001736
Parent terms: is a establishment of tissue polarity; part of morphogenesis of a polarized epithelium
Child terms with annotated genes: establishment of planar polarity of follicular epithelium (1); establishment of planar polarity of embryonic epithelium (5); establishment of body hair or bristle planar orientation (4); establishment of planar polarity involved in nephron morphogenesis (2); microtubule cytoskeleton organization involved in establishment of planar polarity (3); protein localization involved in establishment of planar polarity (1)
